Organism: Mus musculus
Source: MSigDB 2026.2.Mm, Mammalian Phenotype Ontology

Members (267):
Ace2, Adamdec1, Adgre5, Adh5, Agbl4, Agbl5, Aicda, Aim2, Akr1c13, Ank1, Antxr2, Apcs, Aqp4, Ash1l, AW112010, B2m, Batf2, Bpgm, Bpifa1, Btk, C3, C4b, Cabin1, Camp, Casp12,
Cav1, Cblif, Ccdc50, Ccdc88b, Ccl2, Ccr1, Ccr2, Cd14, Cd1d1, Cd200r1, Cd209b, Cd274, Cd36, Cd47, Ceacam1, Cftr, Cgas, Cimap2, Clec12a, Clec4d, Clec4n, Copg1, Coq6, Cr2, Ctsg,
Cx3cr1, Cxcl5, Cxcr2, Cxcr3, Cxcr4, Cyld, Cyrib, Ddx60, Dhx58, Diaph1, Dpp4, Ebi3, Egfr, Elane, Fbxo7, Fcmr, Fcna, Fcnb, Fgl2, Fibcd1, Flt3, Foxn1, Fpr1, Gbp2, Gbp2b,
Gbp7, Gpr108, Gpr15, Gsdma, Gsdmd, Gt(ROSA)26Sor, Gucy2c, Hamp, Havcr2, Hcfc2, Hectd3, Hmox1, Hrh1, Icam1, Ifi35, Ifit1, Ifit2, Ifitm3, Ifnar1, Ifng, Ifngr1, Igdcc4, Il12b, Il13, Il15,
Il17a, Il17re, Il1b, Il1r1, Il22, Il23a, Il27, Il34, Il36g, Il4, Il6, Il6ra, Irf7, Irgm2, Jak3, Jchain, Kcnj8, Kctd9, Khsrp, Klra8, Klrk1, Lao1, Lif, Lrrc55os, Lrrc8e,
Lsm3, Lst1, Lta, Ltb, Mapkapk2, Marchf2, Marchf3, Marchf5, Mavs, Mir146, Mmp9, Morrbid, Mpeg1, Mrc1, Msr1, Muc4, Muc5b, Mycl, Myd88, N4bp1, Ncoa3, Ncr1, Nectin1, Neurl3, Nfkb1,
Nfkbia, Nfkbib, Nkg7, Nlrc4, Nlrp6, Nlrp9b, Nmi, Nod2, Nos3, Oasl1, Olah, Otud3, Otud7b, Peli3, Pgap4, Pglyrp1, Pglyrp2, Pias1, Pilra, Pilrb1, Pklr, Pla2g2d, Pla2g7, Plat, Plekha7,
Plekhm2, Prf1, Psmb10, Ptgdr, Ptpn6, Rag2, Rdur, Rhbdf2, Rigi, Rnf115, Rnf122, Rnf123, Rnf144a, Rnf144b, Rnf39, Rorc, Rtp4, S100a9, Sarm1, Sdc1, Sec1, Selenok, Serpinb1a, Serpine1, Sertad3,
Sfn, Siglech, Slamf6, Slc29a3, Slc38a8, Slfn2, Snrnp40, Snx8, Socs1, Socs4, Sp140, Spp1, Sros1, Stat1, Stat2, Stat4, Sting1, Stk38, Tap1, Tbk1, Terf2ip, Tfeb, Tfpi2, Thop1, Ticam1,
Tlr2, Tlr3, Tlr4, Tlr9, Tmem268, Tmprss2, Tnf, Tnfrsf10b, Tnfrsf1a, Tnfsf10, Trim13, Trim14, Trim25, Trim29, Trim35, Trim38, Trim40, Trim41, Trim65, Trim8, Trpm2, Trpv2, Tyk2, U90926, Ube2s,
Ubl7, Ucp2, Uggt1, Usp15, Usp18, Usp20, Usp21, Usp49, Vtcn1, Xaf1, Yod1, Ythdf3, Zcchc3, Zdhhc1, Zfp292, Zfyve1, Zup1

Gene set: MP_ABNORMAL_SUSCEPTIBILITY_TO_INFECTION_INDUCED_MORBIDITY_MORTALITY
differences from the expected moribund state caused by a pathogenic invasion or from components of or toxins produced by pathogens
Exact source: MP:0009785
